GO term: ectoderm development
Species: Caenorhabditis elegans
Database: Gene Ontology annotations
Description: The process whose specific outcome is the progression of the ectoderm over time, from its formation to the mature structure. In animal embryos, the ectoderm is the outer germ layer of the embryo, formed during gastrulation.
Identifier: GO:0007398
Parent terms: is a tissue development; is a animal gross anatomical part developmental process
Child terms with annotated genes: ectoderm formation (2); ectodermal cell differentiation (2)
Aspect: biological process
Evidence codes: IMP mutant phenotype

Genes annotated directly (1):
- lin-26 (Transcription factor lin-26): involved in, IMP PMID:11437447

Further genes annotated to more specific terms (2):
lin-59, pal-1
